# CD97

Organism: Homo sapiens
Source: Harmonizome dataset MSigDB Cancer Gene Co-expression Modules
Set type: co-expressed gene
Association: gene-gene associations by co-expression of genes across collections of microarray samples
Measurement: gene expression by microarray or RNA-seq

adhesion G protein-coupled receptor E5. This gene encodes a member of the EGF-TM7 subfamily of adhesion G protein-coupled receptors, which mediate cell-cell interactions. These proteins are cleaved by self-catalytic proteolysis into a large extracellular subunit and seven-span transmembrane subunit, which associate at the cell surface as a receptor complex. The encoded protein may play a role in cell adhesion as well as leukocyte recruitment, activation and migration, and contains multiple extracellular EGF-like repeats which mediate binding to chondroitin sulfate and the cell surface complement regulatory protein CD55. Expression of this gene may play a role in the progression of several types of cancer. Alternatively spliced transcript variants encoding multiple isoforms with 3 to 5 EGF-like repeats have been observed for this gene. This gene is found in a cluster with other EGF-TM7 genes on the short arm of chromosome 19. [provided by RefSeq, Jun 2011] (NCBI Entrez Gene Database, 976)

Genes (38):
- ADCY7 (adenylate cyclase 7)
- CX3CR1 (C-X3-C motif chemokine receptor 1)
- HLA-E (major histocompatibility complex, class I, E)
- STK38 (serine/threonine kinase 38)
- GPR65 (G protein-coupled receptor 65)
- HLA-F (major histocompatibility complex, class I, F)
- GIMAP6 (GTPase, IMAP family member 6)
- MYO1F (myosin IF)
- ADAM8 (ADAM metallopeptidase domain 8)
- PTPRC (protein tyrosine phosphatase receptor type C)
- ELF4 (E74 like ETS transcription factor 4)
- BIN2 (bridging integrator 2)
- APOBR (apolipoprotein B receptor)
- ADGRE5 (adhesion G protein-coupled receptor E5)
- PTGER4 (prostaglandin E receptor 4)
- JAK1 (Janus kinase 1)
- CD244 (CD244 molecule)
- STK10 (serine/threonine kinase 10)
- CD300A (CD300a molecule)
- SELPLG (selectin P ligand)
- RIN3 (Ras and Rab interactor 3)
- ITGB2 (integrin subunit beta 2)
- IL10RA (interleukin 10 receptor subunit alpha)
- PSTPIP1 (proline-serine-threonine phosphatase interacting protein 1)
- CYTIP (cytohesin 1 interacting protein)
- PTGER2 (prostaglandin E receptor 2)
- ID2 (inhibitor of DNA binding 2)
- EFHD2 (EF-hand domain family member D2)
- RAP1B (RAP1B, member of RAS oncogene family)
- TUT7 (terminal uridylyl transferase 7)
- CLEC2B (C-type lectin domain family 2 member B)
- DOK2 (docking protein 2)
- LITAF (lipopolysaccharide induced TNF factor)
- AOAH (acyloxyacyl hydrolase)
- ITGAL (integrin subunit alpha L)
- HLA-G (major histocompatibility complex, class I, G)
- OSTF1 (osteoclast stimulating factor 1)
- IQGAP1 (IQ motif containing GTPase activating protein 1)

Link: http://www.broadinstitute.org/gsea/msigdb/cards/GNF2_CD97
